Transcription factor: Dpep1 (dipeptidase 1)
Species: Mus musculus
Database: TFLink, small-scale evidence

Targets (2):
- Fgf2 (fibroblast growth factor 2): inferred by curator [TRRUST]; PMID 29087512, 18689796
- Htr2c (5-hydroxytryptamine (serotonin) receptor 2C): inferred by curator [TRRUST]; PMID 18385101, 29087512
